Organism: Macaca mulatta
Source: Gene Ontology annotations
Aspect: molecular function
Evidence codes: IEA electronic annotation

Genes annotated directly: enables, IEA (5):
- CHST11 (carbohydrate sulfotransferase 11)
- CHST13 (carbohydrate sulfotransferase 13)
- CHST14 (carbohydrate sulfotransferase 14)
- CHST8 (carbohydrate sulfotransferase 8)
- CHST9 (carbohydrate sulfotransferase 9)

GO term: dermatan 4-sulfotransferase activity
Catalysis of the reaction: n 3'-phosphoadenylyl sulfate + dermatan = n adenosine 3',5'-bisphosphate + dermatan 4'-sulfate + n H+.
Identifier: GO:0001537
Parent terms: is a dermatan sulfotransferase activity
